microRNA set: endosomal lumen acidification (GO:0048388)
Species: Rattus norvegicus
Database: miEAA, GO Annotations indirect mature

microRNAs (2):
rno-miR-21-5p, rno-let-7i-5p
